Curated gene-disease associations, DisGeNET
Organism: Homo sapiens
Each line gives the genes, then the name.

PLG -> Hypoplasminogenemia
MSX1 -> Hypoplastic enamel-onycholysis-hypohidrosis syndrome
TBX3 -> Hypoplastic/absent/deformed radius
LPA -> Hypoprebetalipoproteinemia
PANK2 -> Hypoprebetalipoproteinemia, Acanthocytosis, Retinitis Pigmentosa, And Pallidal Degeneration
B2M -> Hypoproteinemia, Hypercatabolic
F2 -> Hypoprothrombinemias
AR -> Hypospadias 1, X-Linked
MAMLD1 -> Hypospadias 2, X-Linked
CDH11 -> Hypospadias, Hypertelorism, Upper Lid Coloboma, and Mixed-Type Hearing Loss
ABCB1, OPRD1, OPRM1 -> Hypotension, Orthostatic
GLI3 -> Hypothalamic hamartomas
TRH -> Hypothalamic hypothyroidism
TSHB -> Hypothyroidism, Congenital, Nongoitrous, 4
FOXE1, BCHE -> Hypothyroidism, Thyroidal, With Spiky Hair And Cleft Palate
DSC3 -> Hypotrichosis And Recurrent Skin Vesicles
CDSN, KRT74 -> Hypotrichosis Simplex of Scalp
SOX18 -> Hypotrichosis, lymphedema, telangiectasia, renal defect syndrome
SLC2A9 -> Hypouricemia, Renal, 2
DCTN1, P4HTM -> Hypoventilation
AVP -> Hypovolemic Shock
ITPR1, ITPR2 -> Hypoxic Brain Damage
ALOX12B, ALOXE3 -> ICHTHYOSIFORM ERYTHRODERMA, CONGENITAL, NONBULLOUS, 1
SERPINB8, CSTA -> ICHTHYOSIS EXFOLIATIVA
SLC27A4 -> ICHTHYOSIS PREMATURITY SYNDROME
PNPLA1 -> ICHTHYOSIS, CONGENITAL, AUTOSOMAL RECESSIVE 10
CASP14 -> ICHTHYOSIS, CONGENITAL, AUTOSOMAL RECESSIVE 12
SDR9C7 -> ICHTHYOSIS, CONGENITAL, AUTOSOMAL RECESSIVE 13
SULT2B1 -> ICHTHYOSIS, CONGENITAL, AUTOSOMAL RECESSIVE 14
ALOX12B -> ICHTHYOSIS, CONGENITAL, AUTOSOMAL RECESSIVE 2
ALOXE3 -> ICHTHYOSIS, CONGENITAL, AUTOSOMAL RECESSIVE 3
NIPAL4 -> ICHTHYOSIS, CONGENITAL, AUTOSOMAL RECESSIVE 6
LIPN -> ICHTHYOSIS, CONGENITAL, AUTOSOMAL RECESSIVE 8
CERS3 -> ICHTHYOSIS, CONGENITAL, AUTOSOMAL RECESSIVE 9
GJB2 -> ICHTHYOSIS, HYSTRIX-LIKE, WITH DEAFNESS
CYP4F22 -> ICHTHYOSIS, LAMELLAR, 3
ALOXE3 -> ICHTHYOSIS, LAMELLAR, 5
CLDN1 -> ICHTHYOSIS, LEUKOCYTE VACUOLES, ALOPECIA, AND SCLEROSING CHOLANGITIS
ELOVL4 -> ICHTHYOSIS, SPASTIC QUADRIPLEGIA, AND MENTAL RETARDATION
MBTPS2 -> IFAP SYNDROME
